Organism: Homo sapiens
Source: miEAA, miRTarBase mature

microRNAs (17):
- hsa-miR-1237-3p
- hsa-miR-1248
- hsa-miR-3148
- hsa-miR-3650
- hsa-miR-3688-3p
- hsa-miR-4455
- hsa-miR-449c-3p
- hsa-miR-4666a-3p
- hsa-miR-518a-5p
- hsa-miR-527
- hsa-miR-548aw
- hsa-miR-574-5p
- hsa-miR-6124
- hsa-miR-6867-5p
- hsa-miR-6868-3p
- hsa-miR-7849-3p
- hsa-miR-892a

microRNA set: FAM69C
